FLI1 (Fli-1 proto-oncogene, ETS transcription factor)
Homo sapiens, ChEA3 tissue library, breast

Content: genes co-expressed with the factor in samples of this tissue

Co-expressed genes (300):
MYCT1, ICAM2, WIPF1, MFNG, SLC9A9, GIMAP7, GGTA1P, ARHGAP6, DAB2, MEF2C, BIN2, MARCHF2, TAL1, MPP1, TBXAS1, PLEK, FCER1G, GUCY1B1, AVPR1A, FERMT3, MMRN1, TM6SF1, SUCNR1, FYB1, GAB3,
CAVIN2, BANK1, BTK, NPL, SELP, FAXDC2, GRAP2, IRAG2, WHAMMP2, PRKCB, DOK2, P2RX1, GFI1B, TMEM140, DAPP1, AL078584.1, SH3BGRL2, TNFSF4, P2RY12, LIMS1, MTRNR2L7, DUSP22, HACD4, BEND2, ACRBP,
MAPRE2, CXCR2P1, MPIG6B, SLFN14, CPNE5, BMP6, C11orf21, GNAZ, ARHGDIB, F13A1, GP1BA, PIP4K2A, ANKRD55, PTCRA, PF4, NFE2, MYOM1, AC007906.1, ALOX12, PPBPP2, CLEC1B, HEMGN, CMTM5, CD84, GP6,
ENKUR, GATA1, N4BP2L1, RGS18, RGS6, RP11-1180F24.1, TSPAN18, MEIS1, LY6G6F, EFHC2, RP3-370M22.8, LEPROT, SNAP23, CD226, LRRC32, GNG11, NEXN, MAX, PTP4A2P2, RP11-142C4.5, TREML1, SPX, RP11-578F21.9, FAM81B, PTGS1,
RRM2P3, TUBB1, FRMD3, TRIM40, ARMC3, PARVB, WHAMMP3, TRIM58, ASS1P1, B2M, GLYATL1P1, RUFY1, PIP4P2, CLEC12A, JAM3, PRR29, CMTM2, CCDC175, ITGB3, CNST, PRKAR2B, MCEMP1, DDX11L10, CFAP161, PTPN18,
RAB37, SNCA, GPSM3, GP9, CABP5, NCF4, TRPC2, PPBP, TLK1, MORC1, CARD16, MBNL1, MNDA, LY6G6D, NAT8B, PKHD1L1, SNN, KIF28P, TSPAN33, NT5C3A, MAP3K7CL, HBQ1, DNM3, NIPSNAP3B, MFSD2B,
GLYATL1P2, DDX11L9, NRGN, ESAM, DDX11L2, GCSAML, SMIM5, GNG8, CETP, ANKDD1B, MPL, LSMEM1, PADI4, GP5, SMIM3, YPEL5, ACCSL, ZNF438, PXT1, AC006116.27, RGS10, GPR18, VN1R110P, RAP1B, XXBAC-BPG32J3.20,
ELMO1, SNRPN, CTD-3214H19.16, PEAR1, NT5M, PPP1R2P1, SCGB1C1, LIPC, ZEB2, CELF2, TIPE2, RABGAP1L, TRBV28, NPPA, TRAPPC3L, PLEKHA8P1, OR2B2, LYPLAL1, LIMS3, MLH3, DAMA-236L13.19, CD244, DMTN, XK, P2RY1,
PIK3CG, TPST2, GSTA6P, OR2B6, BEX4, ZNF271P, CCL5, TLR5, RP11-798K23.5, ZMYND12, LGALSL, NCBP2L, SCGB1C2, MYZAP, LAMP5, ARL15, RP11-142C4.4, CDH20, GAPT, RAB33A, CTD-3092A11.1, TRBV5-4, CCT6A3P, RP11-632K20.2, FO538757.2,
E2F6P4, AQP10, STX7, SMPD4P1, EGF, PDE5A, LPAR5, HLA-E, MMD, SCFD2, ARL6IP5, CARD8, VSIG2, NT5C3AP1, TSPAN2, SAXO6, FAM30B, OST4, PDE6H, CDC42SE2, LOC100421166, TPT1P4, SMOX, ABO, IRF2,
ZNF542P, PGBD4P1, CCT6A2P, ADD3, FAM30C, PRKCQ, AC093616.4, LY6G6E, TRBV7-5, PF4V1, RP11-550F7.1, MTFR1L, SPANXN4, AKAP19, PCYT1B, DDX11L1, LY86, PIP5K1B, H2AC6, RSU1, SKAP2, DRC7, PSTPIP2, RP11-632K20.7, RP5-1055C14.6,
GPR55, AGBL5, LGALS12, MTURN, EFCAB13, ADGRE1, NCOA4, SCLT1, TRAPPC2, HGD, QTMAN, CRBN, BBOF1, RP11-578C11.2, HTR2A, AC006116.22, PECAM1, MFAP3L, FKBP1B, ARHGAP18, MED12L, THEM5, H1-6, CPED1, AP000705.8
